# ichthyosis

Organism: Homo sapiens
Source: Harmonizome dataset GeneRIF Biological Term Annotations
Set type: biological term
Association: gene-biological term associations from literature-supported statements describing functions of genes
Measurement: association by literature curation

An abnormality of the skin characterized the presence of excessive amounts of dry surface scales on the skin resulting from an abnormality of keratinization. (Human Phenotype Ontology, HP_0008064)

Genes (27):
- MBTPS2 (membrane bound transcription factor peptidase, site 2)
- CYP4F22 (cytochrome P450 family 4 subfamily F member 22)
- STS (steroid sulfatase)
- FLG (filaggrin)
- ABCA12 (ATP binding cassette subfamily A member 12)
- CYP4V2 (cytochrome P450 family 4 subfamily V member 2)
- SNAP29 (synaptosome associated protein 29)
- KRT1 (keratin 1)
- ALOX12 (arachidonate 12-lipoxygenase, 12S type)
- VPS33B (VPS33B late endosome and lysosome associated)
- CERS3 (ceramide synthase 3)
- KRT2 (keratin 2)
- CSTA (cystatin A)
- TGM5 (transglutaminase 5)
- KRT10 (keratin 10)
- ALOXE3 (arachidonate epidermal lipoxygenase 3)
- LIPN (lipase family member N)
- CLDN1 (claudin 1)
- SLC27A4 (solute carrier family 27 member 4)
- TGM1 (transglutaminase 1)
- ST14 (ST14 transmembrane serine protease matriptase)
- GTF2H4 (general transcription factor IIH subunit 4)
- PNPLA2 (patatin like domain 2, triacylglycerol lipase)
- GJB2 (gap junction protein beta 2)
- CST6 (cystatin E/M)
- NIPAL4 (NIPA like domain containing 4)
- ALOX12B (arachidonate 12-lipoxygenase, 12R type)
